Mastocytosis systemic
Homo sapiens, miEAA, MNDR precursor

microRNAs (409):
hsa-let-7b, hsa-let-7c, hsa-let-7d, hsa-let-7e, hsa-let-7g, hsa-let-7i, hsa-mir-100, hsa-mir-106a, hsa-mir-106b, hsa-mir-107, hsa-mir-10a, hsa-mir-10b, hsa-mir-1179, hsa-mir-1180, hsa-mir-1181, hsa-mir-1183, hsa-mir-1202, hsa-mir-1207, hsa-mir-122, hsa-mir-1224, hsa-mir-1227, hsa-mir-1228, hsa-mir-1229, hsa-mir-1231, hsa-mir-1234,
hsa-mir-1236, hsa-mir-1245a, hsa-mir-1245b, hsa-mir-1246, hsa-mir-1247, hsa-mir-1249, hsa-mir-1256, hsa-mir-1258, hsa-mir-125a, hsa-mir-126, hsa-mir-1260a, hsa-mir-1266, hsa-mir-127, hsa-mir-1271, hsa-mir-1273c, hsa-mir-1275, hsa-mir-1286, hsa-mir-1287, hsa-mir-1290, hsa-mir-1293, hsa-mir-1296, hsa-mir-1297, hsa-mir-1299, hsa-mir-1301, hsa-mir-1303,
hsa-mir-1305, hsa-mir-130a, hsa-mir-130b, hsa-mir-132, hsa-mir-1322, hsa-mir-1323, hsa-mir-133b, hsa-mir-134, hsa-mir-135b, hsa-mir-136, hsa-mir-139, hsa-mir-140, hsa-mir-141, hsa-mir-143, hsa-mir-144, hsa-mir-145, hsa-mir-1469, hsa-mir-146a, hsa-mir-146b, hsa-mir-1471, hsa-mir-147a, hsa-mir-147b, hsa-mir-148a, hsa-mir-148b, hsa-mir-149,
hsa-mir-150, hsa-mir-151a, hsa-mir-151b, hsa-mir-152, hsa-mir-154, hsa-mir-155, hsa-mir-15a, hsa-mir-15b, hsa-mir-17, hsa-mir-181c, hsa-mir-181d, hsa-mir-182, hsa-mir-1827, hsa-mir-183, hsa-mir-185, hsa-mir-186, hsa-mir-187, hsa-mir-188, hsa-mir-18a, hsa-mir-18b, hsa-mir-1909, hsa-mir-190a, hsa-mir-190b, hsa-mir-191, hsa-mir-1915,
hsa-mir-192, hsa-mir-193a, hsa-mir-193b, hsa-mir-195, hsa-mir-196b, hsa-mir-197, hsa-mir-198, hsa-mir-199b, hsa-mir-19a, hsa-mir-200a, hsa-mir-200b, hsa-mir-200c, hsa-mir-202, hsa-mir-204, hsa-mir-205, hsa-mir-208a, hsa-mir-208b, hsa-mir-20a, hsa-mir-20b, hsa-mir-21, hsa-mir-210, hsa-mir-211, hsa-mir-2110, hsa-mir-212, hsa-mir-214,
hsa-mir-215, hsa-mir-216a, hsa-mir-216b, hsa-mir-217, hsa-mir-22, hsa-mir-221, hsa-mir-222, hsa-mir-223, hsa-mir-224, hsa-mir-2355, hsa-mir-23a, hsa-mir-23b, hsa-mir-25, hsa-mir-26b, hsa-mir-27a, hsa-mir-27b, hsa-mir-28, hsa-mir-2861, hsa-mir-296, hsa-mir-297, hsa-mir-298, hsa-mir-299, hsa-mir-29a, hsa-mir-29c, hsa-mir-300,
hsa-mir-301a, hsa-mir-301b, hsa-mir-302a, hsa-mir-302b, hsa-mir-302c, hsa-mir-302d, hsa-mir-302e, hsa-mir-302f, hsa-mir-30a, hsa-mir-30b, hsa-mir-30d, hsa-mir-30e, hsa-mir-31, hsa-mir-3148, hsa-mir-3151, hsa-mir-3163, hsa-mir-3186, hsa-mir-3196, hsa-mir-32, hsa-mir-320a, hsa-mir-320e, hsa-mir-323a, hsa-mir-323b, hsa-mir-324, hsa-mir-325,
hsa-mir-326, hsa-mir-328, hsa-mir-330, hsa-mir-331, hsa-mir-335, hsa-mir-337, hsa-mir-338, hsa-mir-339, hsa-mir-33a, hsa-mir-33b, hsa-mir-340, hsa-mir-342, hsa-mir-345, hsa-mir-346, hsa-mir-34a, hsa-mir-34b, hsa-mir-34c, hsa-mir-361, hsa-mir-362, hsa-mir-363, hsa-mir-365a, hsa-mir-365b, hsa-mir-367, hsa-mir-369, hsa-mir-370,
hsa-mir-371a, hsa-mir-372, hsa-mir-373, hsa-mir-374a, hsa-mir-374b, hsa-mir-375, hsa-mir-376b, hsa-mir-376c, hsa-mir-377, hsa-mir-378a, hsa-mir-378b, hsa-mir-378c, hsa-mir-378e, hsa-mir-378f, hsa-mir-378g, hsa-mir-378h, hsa-mir-378i, hsa-mir-379, hsa-mir-382, hsa-mir-383, hsa-mir-384, hsa-mir-3940, hsa-mir-409, hsa-mir-410, hsa-mir-411,
hsa-mir-421, hsa-mir-422a, hsa-mir-423, hsa-mir-424, hsa-mir-425, hsa-mir-4257, hsa-mir-429, hsa-mir-4306, hsa-mir-431, hsa-mir-432, hsa-mir-433, hsa-mir-448, hsa-mir-449a, hsa-mir-449b, hsa-mir-449c, hsa-mir-450b, hsa-mir-451a, hsa-mir-451b, hsa-mir-452, hsa-mir-454, hsa-mir-455, hsa-mir-483, hsa-mir-484, hsa-mir-485, hsa-mir-487a,
hsa-mir-487b, hsa-mir-488, hsa-mir-489, hsa-mir-490, hsa-mir-491, hsa-mir-492, hsa-mir-493, hsa-mir-494, hsa-mir-495, hsa-mir-497, hsa-mir-498, hsa-mir-499a, hsa-mir-499b, hsa-mir-500a, hsa-mir-500b, hsa-mir-501, hsa-mir-502, hsa-mir-503, hsa-mir-504, hsa-mir-505, hsa-mir-506, hsa-mir-507, hsa-mir-508, hsa-mir-510, hsa-mir-511,
hsa-mir-513b, hsa-mir-513c, hsa-mir-517a, hsa-mir-517c, hsa-mir-518b, hsa-mir-518c, hsa-mir-518e, hsa-mir-518f, hsa-mir-519b, hsa-mir-519c, hsa-mir-519d, hsa-mir-519e, hsa-mir-520a, hsa-mir-520b, hsa-mir-520c, hsa-mir-520d, hsa-mir-520e, hsa-mir-520f, hsa-mir-520g, hsa-mir-520h, hsa-mir-522, hsa-mir-523, hsa-mir-524, hsa-mir-525, hsa-mir-526b,
hsa-mir-527, hsa-mir-532, hsa-mir-542, hsa-mir-544a, hsa-mir-544b, hsa-mir-545, hsa-mir-548b, hsa-mir-548c, hsa-mir-551a, hsa-mir-552, hsa-mir-557, hsa-mir-561, hsa-mir-564, hsa-mir-567, hsa-mir-569, hsa-mir-570, hsa-mir-571, hsa-mir-572, hsa-mir-574, hsa-mir-575, hsa-mir-577, hsa-mir-582, hsa-mir-583, hsa-mir-584, hsa-mir-589,
hsa-mir-590, hsa-mir-591, hsa-mir-592, hsa-mir-593, hsa-mir-595, hsa-mir-596, hsa-mir-598, hsa-mir-599, hsa-mir-600, hsa-mir-601, hsa-mir-602, hsa-mir-603, hsa-mir-605, hsa-mir-608, hsa-mir-610, hsa-mir-611, hsa-mir-612, hsa-mir-614, hsa-mir-615, hsa-mir-616, hsa-mir-617, hsa-mir-619, hsa-mir-621, hsa-mir-622, hsa-mir-624,
hsa-mir-625, hsa-mir-627, hsa-mir-628, hsa-mir-629, hsa-mir-630, hsa-mir-632, hsa-mir-633, hsa-mir-635, hsa-mir-636, hsa-mir-637, hsa-mir-638, hsa-mir-640, hsa-mir-641, hsa-mir-642a, hsa-mir-642b, hsa-mir-646, hsa-mir-647, hsa-mir-648, hsa-mir-650, hsa-mir-652, hsa-mir-654, hsa-mir-655, hsa-mir-657, hsa-mir-658, hsa-mir-659,
hsa-mir-660, hsa-mir-661, hsa-mir-662, hsa-mir-663a, hsa-mir-663b, hsa-mir-668, hsa-mir-671, hsa-mir-675, hsa-mir-708, hsa-mir-711, hsa-mir-718, hsa-mir-744, hsa-mir-758, hsa-mir-760, hsa-mir-765, hsa-mir-766, hsa-mir-767, hsa-mir-769, hsa-mir-873, hsa-mir-874, hsa-mir-885, hsa-mir-922, hsa-mir-92b, hsa-mir-93, hsa-mir-933,
hsa-mir-935, hsa-mir-938, hsa-mir-942, hsa-mir-944, hsa-mir-95, hsa-mir-96, hsa-mir-98, hsa-mir-99a, hsa-mir-99b
